# cell death: increased (amphotericin B | caspofungin)

Organism: Saccharomyces cerevisiae S288C
Source: Saccharomyces Genome Database phenotype annotations

Genes whose perturbation gives this phenotype (1):
- TLD1 (triglyceride-associated lipolysis regulator TLD1): null, classical genetics, increased cell death (PI-positive cells) in the null mutant treated with AmB and CAS compared to wt PMID:39245192

Parent terms: is a cell death: increased
